# detection of yeast

Organism: Mus musculus
Source: Gene Ontology annotations
Aspect: biological process
Evidence codes: IDA direct assay; IMP mutant phenotype

The series of events in which a stimulus from a yeast is received and converted into a molecular signal.

Genes annotated directly (3):
- Cd209b (CD209b antigen): acts upstream of or within, IDA PMID:14707091
- Clec7a (C-type lectin domain family 7, member a): acts upstream of or within, IDA PMID:14698225 | involved in, IDA (occurs in dendritic cell; part of antifungal innate immune response) PMID:19136564
- Clec4n (C-type lectin domain family 4, member n): involved in, IMP (occurs in macrophage; part of antifungal innate immune response) PMID:22041900

Identifier: GO:0001879
Parent terms: is a response to yeast; is a detection of fungus
